Organism: Mus musculus
Source: Alliance of Genome Resources disease annotations
Evidence codes: IEA electronic annotation

Associated genes (1):
- Braf (B-Raf proto-oncogene, serine/threonine kinase): implicated via orthology, IEA based on BRAF (Hsa)

Disease: cardiofaciocutaneous syndrome 1
A cardiofaciocutaneous syndrome that has material basis in heterozygous mutation in the BRAF gene on chromosome 7q34.
Identifier: DOID:0111460
Synonyms: CFC1
Parent terms: is a autosomal dominant disease; is a cardiofaciocutaneous syndrome
